Organism: Caenorhabditis elegans
Source: WormEnrichr library Phenotypes WormBase 2018
Set type: genes associated with a phenotype

Genes (512):
21ur-15508, aak-1, aak-2, aakb-1, aakb-2, abu-1, abu-11, abu-14, abu-5, acdh-1, acdh-12, acs-20, act-4, ada-2, adt-2, agef-1, agmo-1, ain-1, aip-1, alg-2, algn-2, ama-1, amx-1, amx-3, apy-1,
aqp-1, arf-5, arl-3, arl-8, asp-3, atf-6, atfs-1, atg-18, atg-3, atg-7, atp-3, B0205.10, B0336.7, B0464.6, B0464.9, bar-1, bckd-1A, bec-1, blmp-1, bud-31, bus-4, bus-8, bus-8A, C13A2.8, C14A4.9,
C15F1.13, C18A3.13, C18A3.17, C18A3.3, C26B9.3, C29E6.8, C29F9.2, C30H6.9, C34C12.1, C40H5.8, cacn-1, cah-3, cah-4, calu-1, cbp-1, cbp-3, ccdc-55, ccnk-1, ccr-4, cdgs-1, cdk-12, cdr-4, cdr-6, cdt-1, ced-1,
ced-4, cel-1, chc-1, cit-1.2, ckr-1, ckr-2, clec-178, copb-2, cox-4, cox-5A, cox-5B, cst-1, cst-2, cua-1, cul-1, cul-3, cul-4, cul-6, cup-4, cup-5, cyp-42A1, D1069.3, daf-12, daf-16, daf-18,
daf-3, daf-5, dagl-2, damt-1, dcn-1, dcr-1, ddl-1, ddl-2, djr-1.1, djr-1.2, DL2.1, DL2.2, dld-1, dnj-14, dnj-21, dpy-27, dss-1, dve-1, dxbp-1, eat-2, eat-3, eif-1, eif-1.A, eif-2beta, elo-5,
elt-2, enol-1, exc-14, F16A11.6, F32A11.1, F33H2.8, F35C8.8, F37C4.4, F40C5.2, F40G12.7, F43D9.8, F45G2.8, F48E8.3, F49C5.3, F52C6.2, F53E2.2, F55C5.6, F56A4.3, F59B2.8, fasn-1, fat-6, fat-7, fbxa-121, folt-1, frh-1,
ftn-1, ftt-2, gad-3, gars-1, gas-1, gcn-2, gdi-1, gei-4, gld-1, glf-1, glit-1, glod-4, gsa-1, gsk-3, gsp-1, gsr-1, gst-10, gst-5, gtf-2E2, gtf-2F1, haf-1, hgap-1, hgap-2, hif-1, his-17,
his-2, his-27, his-40, his-45, his-49, his-55, his-59, his-6, his-63, his-69, his-71, his-73, hmg-1.2, hpk-1, hpo-15, hpo-31, hpo-41, hrpu-1, hsf-1, hsp-6, hsp-60, hyl-2, icl-1, ife-2, ifg-1,
ima-3, ins-7, ints-1, ire-1, isw-1, jkk-1, jmjd-1.2, jmjd-3.3, jmjd-5, jnk-1, K08A8.4, K08A8.8, kat-1, kin-10, kin-20, kin-29, klo-1, klo-2, laf-1, lbp-4, lbp-6, lbp-8, lbp-9, lem-2, let-363,
let-502, let-522, let-653, let-711, let-765, let-92, lgc-26, lgg-1, lgg-2, lgg-3, lin-23, lin-40, lin-44, lin-45, lin-59, lin-65, lipl-4, lmn-1, lpr-5, lsd-1, lsm-1, lsm-3, lsm-4, lsm-7, lys-1,
M01G12.6, M117.3, M57.2, mag-1, mboa-1, mcm-2, mcp-1, mdh-2, mdt-15, mdt-26, mek-1, mek-2, mep-1, mes-4, met-1, met-2, mev-1, mex-5, mgrn-1, mir-124, mir-4932, mir-71, mlt-3, mml-1, mpk-1,
mre-11, mtm-3, mvk-1, mxl-2, natc-1, ncbp-2, ndc-80, nfi-1, nhr-49, nipi-3, nlg-1, nlp-7, nol-6, npl-4.1, npl-4.2, npp-2, npp-3, npr-35, nstp-3, ntl-3, ogdh-1, ogt-1, old-1, oxy-4, paa-1,
pals-22, pals-25, paqr-2, par-5, par-6, pas-1, pas-5, pas-6, pat-3, pbs-2, pbs-3, pbs-4, pbs-5, pbs-6, pbs-7, pcf-11, pck-1, pcm-1, pdha-1, pdhb-1, pdhk-2, pdk-1, pdp-1, pek-1, pgl-1,
pgl-2, pgl-3, pha-4, phb-1, phb-2, pie-1, pigb-1, pkc-2, pkc-3, pnk-1, pod-2, pola-1, ppfr-1, pps-1, pqn-2, pqn-54, pqn-76, pqn-78, pqn-79, pqn-90, pqn-91, pqn-96, prdx-2, prdx-3, prmt-1,
ptp-2, ptr-23, pugs-2, pyc-1, pyk-1, R12B2.13, R12B2.6, R13H8.3, R13H8.4, R13H8.5, rab-1, rab-3, rab-5, rab-7, rbm-39, rbr-2, rbx-1, rcq-5, rgs-5, rhi-1, rict-1, rif-1.2, rol-3, rpi-1, rpn-1,
rpn-10, rpn-11, rpn-12, rpn-2, rpn-3, rpn-6.1, rpn-7, rpn-8, rpn-9, rpt-1, rpt-2, rpt-3, rpt-4, rpt-5, rpt-6, rsr-2, sacm-1L, sam-4, sbds-1, sbp-1, sca-1, scd-1, scl-1, sdc-2, sdhb-1,
sesn-1, set-1, set-10, set-11, set-12, set-14, set-17, set-18, set-19, set-20, set-22, set-23, set-25, set-3, set-30, set-32, set-5, set-6, set-8, sftb-1, sgk-1, shc-1, sip-1, sir-2.1, skn-1,
skpo-1, skr-1, skr-2, slcf-1, smk-1, smn-1, snap-1, snap-29, sod-1, sphk-1, spl-1, spr-5, sptf-3, srd-42, srh-20, srw-111, T02C12.4, T19B10.2, T19E7.24, T26G10.7, taf-1, tag-266, tbc-7, tbcd-1, tbp-1,
tdp-1, timm-17B.1, timm-23, tin-44, tlf-1, tomm-22, top-1, tpi-1, tps-1, tps-2, trpa-1, trx-1, ttll-12, uba-1, ubh-1, ubh-3, ubl-5, ubq-1, ubq-2, ubql-1, ubxn-4, ufd-1, uggt-1, ulp-1, unc-51,
unc-52, unc-60, usp-48, utp-20, vhp-1, vps-16, vps-20, vps-22, vps-24, vps-32.2, vps-33.1, vps-34, vps-36, vps-37, vrk-1, W03C9.5, wdr-48, wip-1, wrn-1, wwp-1, xbp-1, xpo-1, Y105C5A.30, Y39C12A.2, Y41D4B.4,
Y43F4A.4, Y46G5A.6, Y47G6A.18, Y47H9C.9, Y53C10A.1, Y61A9LA.12, Y61A9LA.5, Y65B4A.2, Y73F8A.20, Y77E11A.7, Y92H12BL.5, zipt-3

Gene set: shortened life span WBPhenotype:0001171
